Organism: Danio rerio
Source: ZFIN single-gene phenotypes, by affected structure or process
Aspect: biological process

Genes whose perturbation gives this phenotype (3):
- ppp1cab (protein phosphatase 1, catalytic subunit, alpha isozyme b): (disrupted) y1Tg + MO1-ppp1cab + MO2-ppp1cab ZDB-PUB-090429-4
- ppp1cc (protein phosphatase 1, catalytic subunit, gamma isozyme): (disrupted) y1Tg + MO1-ppp1cc + MO2-ppp1cc ZDB-PUB-090429-4
- ppp4ca (protein phosphatase 4, catalytic subunit a): (disrupted) y1Tg + MO1-ppp4ca + MO2-ppp4ca ZDB-PUB-090429-4

Further genes annotated to more specific terms (11):
- chd7 (chromodomain helicase DNA binding protein 7)
- cpn
- dcc (DCC netrin 1 receptor)
- dll4 (delta like canonical Notch ligand 4)
- hsd17b4 (hydroxysteroid 17-beta dehydrogenase 4)
- igfbp7 (insulin like growth factor binding protein 7)
- plxnd1 (plexin D1)
- sars1 (seryl-tRNA synthetase 1)
- sema3ab (sema domain, immunoglobulin domain (Ig), short basic domain, secreted, (semaphorin) 3Ab)
- tars1 (threonyl-tRNA synthetase 1)
- vegfaa (vascular endothelial growth factor Aa)

Phenotype: branching morphogenesis of an epithelial tube
The process in which the anatomical structures of branches in an epithelial tube are generated and organized. A tube is a long hollow cylinder.
Identifier: GO:0048754
Parent terms: is a tube morphogenesis; is a morphogenesis of a branching epithelium; part of epithelial tube morphogenesis
Child terms with annotated genes: branching involved in blood vessel morphogenesis (9); branching involved in lymph vessel morphogenesis (2)
